# ZNF414 (zinc finger protein 414)

Organism: Homo sapiens
Source: ChEA3 tissue library, urinary
Content: genes co-expressed with the factor in samples of this tissue

Co-expressed genes (300):
MAP2K7 DYRK1B FBRSL1 BICRA RFX1 ZNF653 BRD4 FBRS CAMK2B MED25 RPL7AP30 RP11-113I24.1 BEGAIN C2CD2L SAMD1 CIC HSP90AA4P PDCD7 RAD9A SSBP4 ZFPM1 DOT1L CDK11B CASKIN1 HDAC5
ARK2C PRR12 HSP90AA2P PARP1P1 ZNF865 CLASRP SCAF1 CTD-2647E9.1 BRD3 AC005014.5 RP11-47F1.1 SKI BRD1 ARHGAP39 TMEM240 RNF44 SUGP1 SLITRK2 ZNF579 SNX19P2 THAP12P3 CCDC9 LMTK1 TNRC18P2 PRR7
PIAS4 TNRC6C SRF DRD4 ADGRL1 REXO1 AC007969.5 GKAP1 ARID1A CT55 HSPA8P9 RP11-374M1.9 OTUB1 TMEM39B AHDC1 ZNF787 ATXN7L2 ZNF821 RSBN1L FOXE3 ACTN4P1 ZC3H18 UBALD1 RP11-274J2.1 RP11-447H19.1
PCIF1 RP11-173G21.1 RP11-700P18.1 IKZF4 ANKRD11 WHRN ANO8 CBARP AC011530.4 RP13-88F20.1 CRTC1 ZNF497 IPO8P1 WIZ HNRNPKP3 HNRNPLP2 CNOT3 KIF4B ZNF777 ZBTB17 RPL3P8 MVB12A AC073055.2 ZNF771 GRIN3B
KLLN PIPSL RPL3P12 FIZ1 NBPF25P HOXC5 WBP11P1 NOVA1 FGD1 LL0XNC01-221F2.2 TESK1 KMT2B AL161905.1 HRK ZC3H4 SLC30A3 SBF1P1 RPS4XP20 SMARCA4 AP000619.6 RP11-603B24.2 AKAP8 DUSP8 LRRC56 HSPA8P5
ZFTRAF1 RP11-80H5.5 IL5RA ATF4P1 ATF4P2 RPLP0P6 CACTIN EEF1A1P38 P2RY11 RFX2 SYMPK RCE1 TCF3 ZNF444 PAK4 MBD3 ACTG1P9 APC2 KRT8P7 SF1 BRF1 MAP1S TAF3 MBD6 EEF1A1P8
ZNF574 MAP3K10 KMT5C CHD5 HOXD11 MXD3 NRF1 BCL7A EHMT2 FXR2 RP11-618P17.4 PKMP1 TNRC18P3 LRCH4 LCMT2 SRRT ENTR1P2 ADAT3 CTD-2410N18.5 FAM120C HSPA8P11 NTRK1 AC006539.2 ANKRD13B AL513523.1
AL513523.2 MARK2 HOXC9 MGRN1 RP4-764D2.1 DCAF15 BCORL1 CBX4 CYP2D7 PSAT1P1 GIGYF1 REM2 C1QTNF4 BGLAP SCX FAM171A2 SETD1B TNRC18 SETP14 SETP3 HSPA8P16 HSPA8P8 ZNF428 FAM193B PRRC2A
PTMS RBM10 INAFM1 GP1BB EEF1A1P29 CTXN1 AHCYP2 WFIKKN1 RNF214 SBK1 RAB11B CBX8 GPSM1 SAMD14 NFYC TLE3 ZC3H11B EIF4A1P6 MED26 SIX5 HINT3 TBKBP1 RP11-244F12.1 CSK ZNF362
ZFP91-CNTF CC2D1A RP11-616L12.4 RPL3P9 ABCF2P1 DMWD RPS19P1 FOXN3P1 RPH3A WNK2 BRSK1 GLULP3 RP11-144L1.8 WIZP1 BZW1P1 ASPSCR1 ATN1 ASGR1 ZFHX2 TUBB8 HOXC6 EFCAB14P1 HMGA1P8 TAF1L XAB2
XPOTP1 RP11-69L16.5 CTD-2620I22.2 DUS3L PSMC1P11 RP11-364L4.1 RPS4XP8 HNRNPUL2-BSCL2 RP11-400K9.2 PPP1R3F ALDH16A1 RARA PHF21B SAMD11 EBF4 TSC22D4 CACNG2 PPP2R3B AC093698.1 BRD7P2 BORCS8 MEX3D ASS1P2 RP11-293B20.2 ZNF580
OSBPL6 PHB1P11 RP11-472B18.1 MLLT1 CAPN15 STX1B AKAP8L RP11-834C11.12 CSNK1G2 BAHCC1 RPL12P37 ATP5F1AP3 DMRT1 RP3-339A18.3 HSPD1P5 ONECUT3 CHERP BTBD6P1 CBX1P1 RP11-69M1.3 SLC31A1P1 FOXD1 AXIN1 RP4-791C19.1 GGN
